# apical cytoplasm

Organism: Bos taurus
Source: Gene Ontology annotations
Aspect: cellular component
Evidence codes: IEA electronic annotation

The region of the cytoplasm located at the apical side of the cell. Used in reference to animal polarized epithelial cells.

Genes annotated directly (2):
- DNAAF11 (dynein axonemal assembly factor 11): is active in, IEA
- VANGL2 (VANGL planar cell polarity protein 2): located in, IEA

Identifier: GO:0090651
Parent terms: is a cellular anatomical structure; part of cytoplasm; part of apical part of cell
